Organism: Homo sapiens
Source: miEAA, NPInter mature

microRNAs (3):
- hsa-miR-339-5p
- hsa-miR-331-3p
- hsa-miR-328-3p

microRNA set: AC114730.7
